# receptor tyrosine kinase binding

Organism: Sus scrofa
Source: Gene Ontology annotations
Aspect: molecular function
Evidence codes: IBA biological aspect of ancestor; IEA electronic annotation; ISS sequence or structural similarity

Binding to a receptor that possesses protein tyrosine kinase activity.

Genes annotated directly (4):
- MST1 (macrophage stimulating 1): enables, IEA; IBA
- ALKAL2 (ALK and LTK ligand 2): enables, IEA; IBA
- ALKAL1 (ALK and LTK ligand 1): enables, IEA; IBA
- RACK1 (receptor for activated C kinase 1): enables, ISS; IEA

Genes annotated directly: enables, IEA (24):
ARHGEF16 ARTN DGKQ DUSP3 ELMO2 ERBB2 FIZ1 FNTA GAS6 GDNF GRB14 HYAL2 LRP4 NRTN PIK3R2 PITPNM1 PITPNM2 PSPN PTPN1 PTPN14 RNF41 SHC1 STAP1 ZPR1

Genes annotated directly: enables, IBA (10):
- ANGPT1 (angiopoietin 1)
- CBL (Cbl proto-oncogene)
- CBLC (Cbl proto-oncogene C)
- CPNE3 (copine 3)
- CRK (CRK proto-oncogene, adaptor protein)
- CRKL (CRK like proto-oncogene, adaptor protein)
- FLT3LG (fms related receptor tyrosine kinase 3 ligand)
- LOC100620540
- SHC2 (SHC adaptor protein 2)
- SHC3 (SHC adaptor protein 3)

Genes annotated directly: enables, IBA; IEA (6):
- ACP4 (acid phosphatase 4)
- NCK1 (NCK adaptor protein 1)
- ANGPT2 (angiopoietin 2)
- PTPN11 (protein tyrosine phosphatase non-receptor type 11)
- SHC4 (SHC adaptor protein 4)
- ANGPT4 (angiopoietin 4)

Further genes annotated to more specific terms (10):
IRS2, IRS3, SH2B2, DOK2, FRS3, GAB2, IRS4, SH2B3, TRADD, IRS1

Identifier: GO:0030971
Parent terms: is a signaling receptor binding; is a protein tyrosine kinase binding
Child terms with annotated genes: transmembrane receptor protein tyrosine kinase adaptor activity (12)
